# UAP1

Organism: Homo sapiens
Source: miEAA, NPInter mature

microRNAs (30):
hsa-miR-1271-3p, hsa-miR-128-3p, hsa-miR-1283, hsa-miR-1323, hsa-miR-154-3p, hsa-miR-182-3p, hsa-miR-202-3p, hsa-miR-216a-3p, hsa-miR-26a-1-3p, hsa-miR-26a-2-3p, hsa-miR-27a-3p, hsa-miR-27b-3p, hsa-miR-302b-3p, hsa-miR-320a-3p, hsa-miR-320b, hsa-miR-320c, hsa-miR-320d, hsa-miR-337-3p, hsa-miR-3681-3p, hsa-miR-454-3p, hsa-miR-487a-3p, hsa-miR-495-3p, hsa-miR-526b-3p, hsa-miR-548a-3p, hsa-miR-548e-3p,
hsa-miR-548f-3p, hsa-miR-548o-3p, hsa-miR-582-3p, hsa-miR-9-3p, hsa-miR-96-5p
